endochitinase activity
Macaca mulatta, Gene Ontology annotations

Catalysis of the hydrolysis of nonterminal (1->4)-beta linkages of N-acetyl-D-glucosamine (GlcNAc) polymers of chitin and chitodextrins. Typically, endochitinases cleave randomly within the chitin chain.

Identifier: GO:0008843
Synonyms: 1,4-beta-poly-N-acetylglucosaminidase; chitinase; chitodextrinase; poly-beta-glucosaminidase
Parent terms: is a chitinase activity
Aspect: molecular function
Evidence codes: IEA electronic annotation

Genes annotated directly: enables, IEA (4):
CHIA, CHIT1, CTBS, LOC703284
